Regulator (lncRNA or gene): MIR600HG (MIR600 host gene)
Species: Homo sapiens
Database: LncTarD

Negatively regulated targets (1):
- NEDD4L (NEDD4 like E3 ubiquitin protein ligase): Alzheimer's disease, interaction, cell autophagy(+); PMID 34958029
